Curated Gene Ontology annotations of one organism
Evidence codes: EXP inferred from experiment

adenylyl-sulfate reductase (thioredoxin) activity (molecular function, GO:0043866)
- cysH (Adenosine 5'-phosphosulfate reductase): enables, EXP PMID:10464198

Organism: Sinorhizobium fredii USDA 257
